Organism: Saccharomyces cerevisiae S288C
Source: Alliance of Genome Resources disease annotations
Evidence codes: IEA electronic annotation

Associated genes (1):
- HRD3 (ubiquitin ligase complex subunit HRD3): implicated via orthology, IEA based on SEL1L (Hsa)

Disease: neurodevelopmental disorder with hypotonia, poor growth, dysmorphic facies, and agammaglobulinemia
A syndrome characterized by early infantile onset of hypotonia, feeding difficulties, poor overall growth, dysmorphic facies, profound developmental delay, and recurrent upper and lower respiratory infections associated with agammaglobulinemia that has material basis in homozygous mutation in the SEL1L gene on chromosome 14q31.
Identifier: DOID:0070812
Synonyms: NEDHGFA
Parent terms: is a autosomal recessive disease; is a agammaglobulinemia; is a Facies; is a Neurodevelopmental Disorders; is a Muscle Hypotonia
